GO term: sensory neuron axon guidance
Species: Drosophila melanogaster
Database: Gene Ontology annotations
Description: The process in which the migration of an axon growth cone of a sensory neuron is directed to a specific target site in response to a combination of attractive and repulsive cues. A sensory neuron is an afferent neuron conveying sensory impulses.
Identifier: GO:0097374
Parent terms: is a axon guidance
Aspect: biological process
Evidence codes: IBA biological aspect of ancestor; IGI genetic interaction; IMP mutant phenotype

Genes annotated directly (5):
- mirr (mirror): involved in, IMP PMID:22114271
- PlexA (Plexin A): involved in, IGI with Sema2a PMID:17109838; IMP PMID:17109838
- PlexB (Plexin B): involved in, IGI with Sema2a PMID:17109838; IMP PMID:17109838; IBA
- psidin (phagocyte signaling impaired): involved in, IMP PMID:23152593
- Sema2a (Semaphorin 2a): involved in, IGI with PlexB PMID:17109838; IGI with PlexA PMID:17109838; IMP PMID:17109838
